# urate transmembrane transporter activity

Organism: Macaca mulatta
Source: Gene Ontology annotations
Aspect: molecular function
Evidence codes: IBA biological aspect of ancestor; IEA electronic annotation; ISS sequence or structural similarity

Enables the transfer of urate from one side of a membrane to the other. Urate is the anion of uric acid, 2,6,8-trioxypurine, the end product of purine metabolism in certain mammals and the main excretory product in uricotelic animals.

Genes annotated directly (3):
- ABCG2 (ATP binding cassette subfamily G member 2): enables, ISS
- SLC17A3 (solute carrier family 17 member 3): enables, IBA; IEA
- SLC52A1 (solute carrier family 52 member 1): enables, IEA; IBA

Genes annotated directly: enables, IEA (8):
- ABCC4 (ATP binding cassette subfamily C member 4)
- SLC17A2 (solute carrier family 17 member 2)
- SLC17A4 (solute carrier family 17 member 4)
- SLC22A12 (solute carrier family 22 member 12)
- SLC22A13 (solute carrier family 22 member 13)
- SLC23A1 (solute carrier family 23 member 1)
- SLC29A3 (solute carrier family 29 member 3)
- SLC2A9 (solute carrier family 2 member 9)

Identifier: GO:0015143
Synonyms: uric acid transmembrane transporter activity
Parent terms: is a salt transmembrane transporter activity
